Organism: Homo sapiens
Source: GenCC gene-disease validity submissions

Genes (1):
- IDUA (alpha-L-iduronidase): strong (autosomal recessive, Genomics England PanelApp); supportive (autosomal recessive, Orphanet) PMID:8680403

Disease: Hurler-Scheie syndrome
Identifier: MONDO:0011759
